Organism: Mus musculus
Source: miEAA, miRPathDB GO Biological process mature

microRNAs (1):
- mmu-miR-133b-3p

microRNA set: female gamete generation
